Organism: Homo sapiens
Source: Harmonizome
disease gene evidence scores by manual literature curation

ABCB7 (x-linked sideroblastic anemia with ataxia; OMIM mapping confirmed by DO. [SN]. (Human Disease Ontology, DOID_0050554))
KRT16, KRT17, KRT6A, KRT6B (pachyonychia congenita; OMIM mapping confirmed by DO. [SN]. (Human Disease Ontology, DOID_0050449))
PFKM (glycogen storage disease vii; OMIM mapping confirmed by DO. [SN]. (Human Disease Ontology, DOID_11721))
CTNNB1 (organ system benign neoplasm; A benign neoplasm that is classified by the organ system from which it is arising from. (Human Disease Ontology, DOID_0060085))
PHGDH (serine deficiency; An amino acid metabolic disorder that has_material_basis_in defects in the biosynthesis of the amino acid L-serine. (Human Disease Ontology, DOID_0050721))
LRP5 (bone resorption disease; A bone remodeling disease that results in an abnormal decrease of bone density or mass. (Human Disease Ontology, DOID_0080011))
COL17A1, LAMA3, LAMB3, LAMC2 (junctional epidermolysis bullosa; Xref MGI. (Human Disease Ontology, DOID_3209))
COL9A1, COL9A2, COL9A3, COMP, MATN3, SLC26A2 (multiple epiphyseal dysplasia; An osteochondrodysplasia that has_material_basis_in defective cartilage mineralization into bone which results_in irregular ossification centers of the located_in hip or located_in knee. The disease has_symptom fatigue, has_symptom joint pain. (Human Disease Ontology, DOID_12721))
PABPN1 (myopathy of extraocular muscle)
GAA (glycogen storage disease ii; A glycogen storage disease that has_material_basis_in deficiency of the lysosomal acid alpha-glucosidase enzyme resulting in damage to muscle and nerve cells due to an accumulation of glycogen in the lysosome. (Human Disease Ontology, DOID_2752))
ADAMTS13 (thrombotic thrombocytopenic purpura)
SERPINC1 (antithrombin iii deficiency; An inherited blood coagulation disease characterized by the tendency to form clots in the veins. (Human Disease Ontology, DOID_3755))
RYR1 (central core myopathy; OMIM mapping confirmed by DO. [SN]. (Human Disease Ontology, DOID_3529))
FKTN (fukuyama congenital muscular dystrophy; OMIM mapping confirmed by DO. [SN]. (Human Disease Ontology, DOID_0050559))
SNCA (multiple system atrophy; OMIM mapping confirmed by DO. [LS]. (Human Disease Ontology, DOID_4752))
ALDH5A1 (succinic semialdehyde dehydrogenase deficiency; A gamma-amino butyric acid metabolism disorder that is characterized by a deficiency of succinic semialdehyde dehydrogenase resulting in elevated levels of gamma-hydroxybutyric acid. (Human Disease Ontology, DOID_0060175))
AR (testicular disease)
MEFV, SAA1 (familial mediterranean fever; A hypersensitivity reaction type II disease characterized by recurrent episodes of fever and acute inflammation of the membranes lining the abdomen, joints and lungs; caused by mutations in the MEFV gene, which encodes the protein pyrin. (Human Disease Ontology, DOID_2987))
ELMOD2, MICA, SFTPA1, SFTPA2, SFTPC, TERT (idiopathic interstitial pneumonia; A pneumonia located_in the lung parenchyma of unknown cause. (Human Disease Ontology, DOID_2797))
GBE1 (glycogen storage disease iv; OMIM mapping confirmed by DO. [SN]. (Human Disease Ontology, DOID_2750))
FGFR3, HRAS, RB1, TP53, TSC1 (urinary bladder cancer; An urinary system cancer that results_in malignant growth located_in the urinary bladder. (Human Disease Ontology, DOID_11054))
RB1 (ocular cancer; A sensory system cancer located_in the eye that is characterized by uncontrolled cellular proliferation in the eye. (Human Disease Ontology, DOID_2174))
APC, MUTYH (familial adenomatous polyposis; An autosomal dominant disease that is caused by mutations in the APC gene and involves formation of numerous polyps in the epithelium of the large intestine which are initially benign and later transform into colon cancer. (Human Disease Ontology, DOID_0050424))
EDA, EDAR, EDARADD (hypohidrotic ectodermal dysplasia; A monogenic disease that is characterized by malformation of ectodermal (skin, hair, teeth and sweat glands) structures including hypotrichosis (sparseness of scalp and body hair), hypohidrosis (reduced ability to sweat), and hypodontia (congenital absence of teeth). (Human Disease Ontology, DOID_14793))
PYGL (glycogen storage disease vi; A glycogen storage disease characterized by enlargement of the liver, moderately low blood sugar, elevated levels of acetone and other ketone bodies in the blood and moderate growth retardation. (Human Disease Ontology, DOID_2754))
SOST (sost-related sclerosing bone dysplasia; A hyperostosis that has_material_basis_in a mutation in the SOST gene which results_in overgrowth of endosteal bone producing dense and wide bones throughout the body especially located_in skull. (Human Disease Ontology, DOID_0080036))
MBP, TNF (autoimmune disease of the nervous system)
SLC22A5 (systemic primary carnitine deficiency disease; An amino acid metabolic disorder that involves defective proteins called carnitine transporters, which bring carnitine into cells and prevent its escape from the body preventing the body cannot utilize fats for energy. (Human Disease Ontology, DOID_14365))
IKBKG (pigmentation disease)
PMP22 (nerve compression syndrome)

Collection: DISEASES Curated Gene-Disease Association Evidence Scores
